# normal actomyosin contractile ring assembly

Organism: Schizosaccharomyces pombe
Source: PomBase single-locus phenotype annotations

A cellular process phenotype observed in the vegetative growth phase of the life cycle in which contractile ring assembly is normal (i.e. indistinguishable from wild type).

Genes whose perturbation gives this phenotype (37):
- for3 (formin For3): for3delta (deletion, microscopy) PMID:24127216; for3delta (deletion, microscopy) PMID:12214236; for3delta (deletion, cell growth assay) PMID:11696322; 1 more
- rng2 (IQ motif containing GTPase activating protein): rng2-pdeltaIQ (partial_amino_acid_deletion, Not assayed or wild type, cell growth assay) PMID:23615450; rng2-CHDdelta (partial_amino_acid_deletion, Not assayed or wild type, cell growth assay) PMID:23615450
- dlc1 (dynein light chain Dlc1): dlc1delta (deletion, microscopy) PMID:17561805
- lsk1 (P-TEFb-associated cyclin-dependent protein kinase Lsk1): lsk1delta (deletion, microscopy) PMID:15537703
- mob1 (Sid2-Mob1 kinase complex regulatory subunit Mob1): mob1-1 (amino_acid_mutation, Overexpression, microscopy) PMID:10837231
- cdc14 (SIN component Cdc14): cdc14-SA2 (unknown, Not assayed or wild type, microscopy) PMID:9649519; cdc14-118 (amino_acid_mutation, Not assayed or wild type, microscopy) PMID:7634333
- pxl1 (paxillin-like protein Pxl1): pxl1-9D-(Cdk1-phosphomimetic) (amino_acid_insertion_and_mutation, Not assayed or wild type, microscopy) PMID:34133210
- pom1 (DYRK family cell polarity protein kinase Pom1): pom1delta (deletion, microscopy) PMID:9852154
- trs120 (TRAPP complex subunit Trs120): trs120delta (deletion, microscopy) PMID:27082518
- wsp1 (actin assembly factor): wsp1delta (deletion, microscopy) PMID:16864655
- sid2 (serine/threonine protein kinase (NDR family) Sid2): sid2-250 (amino_acid_mutation, Not assayed or wild type, microscopy) PMID:9649519; sid2-250 (amino_acid_mutation, Not assayed or wild type, microscopy) PMID:15265986; sid2-250 (amino_acid_mutation, Not assayed or wild type, microscopy) PMID:11870208
- sbg1 (actinomyosin ring linker protein Sbg1): sbg1+ (wild_type, Knockdown, microscopy) PMID:27898700
- acp2 (F-actin-capping protein beta subunit acp2): acp2delta (deletion, microscopy) PMID:15743909
- sid4 (SIN component scaffold protein Sid4): sid4-SA1 (amino_acid_mutation, Not assayed or wild type, microscopy) PMID:9649519
- blt1 (ubiquitin domain-like protein Blt1): blt1delta (deletion, microscopy) PMID:24790095
- dhc1 (dynein heavy chain, minus-end directed microtubule motor Dhc1): dhc1delta (deletion, microscopy) PMID:17561805
- tea4 (tip elongation aberrant protein Tea4): tea4delta (deletion, microscopy) PMID:15809031
- imp2 (F-BAR domain protein Imp2): imp2-17A (amino_acid_mutation, Not assayed or wild type, microscopy) PMID:34402513; imp2-11E (amino_acid_mutation, Not assayed or wild type, microscopy) PMID:34402513; imp2-17E (amino_acid_mutation, Knockdown, microscopy) PMID:34402513; 1 more
- nda3 (beta-1 tubulin): nda3-KM311 (amino_acid_mutation, Not assayed or wild type, microscopy) PMID:8978687
- mto1 (gamma tubulin complex linker Mto1): mto1-427 (amino_acid_mutation, Not assayed or wild type, microscopy) PMID:36980258
- rng3 (UCS-domain protein Rng3): rng3-A3 (amino_acid_mutation, Not assayed or wild type, microscopy) PMID:10852821; rng3-65 (amino_acid_mutation, Not assayed or wild type, microscopy) PMID:10852821
- cdc15 (F-BAR domain protein Cdc15): cdc15deltaSH3 (partial_amino_acid_deletion, Not assayed or wild type, microscopy) PMID:19139265; cdc15-deltaSH3869 (partial_amino_acid_deletion, Not assayed or wild type, microscopy) PMID:19139265; cdc15-A5 (unknown, Not assayed or wild type, microscopy) PMID:9649519
- cdc7 (serine/threonine protein kinase SIN pathway Cdc7): cdc7-24 (unknown, Not assayed or wild type, microscopy) PMID:11870208; cdc7-24 (unknown, Not assayed or wild type, microscopy) PMID:7634333; cdc7-99 (unknown, Not assayed or wild type, microscopy) PMID:9649519
- sec8 (exocyst complex subunit Exo4): sec8-1 (partial_amino_acid_deletion, Not assayed or wild type, microscopy) PMID:11854409
- sid1 (PAK-like GC kinase Sid1): sid1-239 (amino_acid_mutation, Not assayed or wild type, microscopy) PMID:9649519; sid1-239 (amino_acid_mutation, Not assayed or wild type, microscopy) PMID:15265986
- myo1 (myosin I myo1): myo1delta (deletion, microscopy) PMID:16864655
- mid1 (anillin-related medial ring protein Mid1): mid1-(1-800) (partial_amino_acid_deletion, Not assayed or wild type, microscopy) PMID:22427686; mid1-(1-100)-(401-800) (partial_amino_acid_deletion, Not assayed or wild type, microscopy) PMID:22427686; mid1-(1-100)-(401-920) (partial_amino_acid_deletion, Not assayed or wild type, microscopy) PMID:22427686; 2 more
- pkd2 (plasma membrane TRP-like calcium ion channel Pkd2): pkd2+ (wild_type, Knockdown, microscopy) PMID:31116668
- bgs1 (primary septum and spore wall linear 1,3-beta-glucan synthase catalytic subunit Bgs1): bgs1-191 (amino_acid_mutation, Not assayed or wild type, microscopy) PMID:10545452
- myp2 (Myo3-like myosin II heavy chain myp2): myp2delta (deletion, microscopy) PMID:16864655
- sty1 (mitogen-activated protein kinase Sty1): sty1delta (deletion, microscopy) PMID:32915139
- cdc16 (two-component GAP Cdc16): cdc16-116 (amino_acid_mutation, Not assayed or wild type, microscopy) PMID:16687577
- cdc11 (SIN component scaffold protein cdc11): cdc11delta (deletion, microscopy) PMID:11676915; cdc11-136 (amino_acid_mutation, Not assayed or wild type, microscopy) PMID:7634333; cdc11-205 (unknown, Not assayed or wild type, microscopy) PMID:9649519
- spg1 (GTPase Spg1): spg1-106 (amino_acid_mutation, Not assayed or wild type, microscopy) PMID:9649519; spg1-B8 (amino_acid_mutation, Not assayed or wild type, microscopy) PMID:9203579; spg1-B8 (amino_acid_mutation, Not assayed or wild type, microscopy) PMID:11870208; 1 more
- arp3 (ARP2/3 actin-organizing complex actin-related protein subunit Arp3): arp3-c1 (amino_acid_mutation, Not assayed or wild type, microscopy) PMID:16864655; arp3-c1 (amino_acid_mutation, Not assayed or wild type, microscopy) PMID:24127216
- clp1 (Cdc14 family protein phosphatase Clp1): clp1delta (deletion, microscopy) PMID:15265986
- rlc1 (myosin II regulatory light chain Rlc1): rlc1-N1delta (partial_amino_acid_deletion, Not assayed or wild type, microscopy) PMID:19570908; rlc1-DD (amino_acid_mutation, Not assayed or wild type, microscopy) PMID:19570908

Identifier: FYPO:0001368
Synonyms: normal actomyosin contractile ring assembly during vegetative growth; normal contractile ring assembly; normal cytokinesis, actomyosin contractile ring assembly; normal cytokinetic contractile ring assembly; normal mitotic contractile ring assembly
Parent terms: is a normal actin cytoskeleton organization; is a normal cytokinesis
